ZMYM5 (Homo sapiens): relations recorded in curated interaction databases

ZMYM5 interacts with ACAD11 (BioGRID) [PMID 26186194]; APP (BioGRID) [PMID 21832049]; CAMK2B (IntAct/BioGRID) [PMID 32296183]; CARD9 (IntAct/BioGRID) [PMID 32296183]; CBS (IntAct/BioGRID) [PMID 32296183, 35914814]; CREBBP (BioGRID) [PMID 28680062]; DAPK1 (IntAct/BioGRID) [PMID 29513927]; DES (IntAct/BioGRID) [PMID 32296183]; ETV6 (BioGRID) [PMID 32296183]; FADD (IntAct/BioGRID) [PMID 32296183]; FBXO7 (BioGRID) [PMID 27503909]; FOXP1 (BioGRID) [PMID 32296183]; FTCD (IntAct) [PMID 35914814]; GTF2IRD1 (IntAct/BioGRID) [PMID 26275350]; HMBOX1 (IntAct/BioGRID) [PMID 32296183]; HNF4A (BIND) [PMID 14988562]; HOMER1 (IntAct/BioGRID) [PMID 32296183]; ITSN1 (IntAct) [PMID 35914814]; LCE3B (IntAct/BioGRID) [PMID 32296183]; LRRK2 (IntAct/BioGRID) [PMID 29513927]; MFHAS1 (IntAct/BioGRID) [PMID 29513927]; MORC3 (IntAct) [PMID 35914814]; PAX5 (IntAct/BioGRID) [PMID 32296183]; PCK1 (BioGRID) [PMID 33961781]; PDE9A (IntAct) [PMID 35914814].
ZMYM5 interacts with PML (BioGRID) [PMID 34795231]; PRKN (BioGRID) [PMID 35256949]; PRMT1 (IntAct/BioGRID) [PMID 23455924]; RPS6KA2 (IntAct/BioGRID) [PMID 26186194, 28514442]; RPS6KA3 (IntAct/BioGRID) [PMID 26186194, 28514442]; SKIL (BIND/IntAct) [PMID 15231748]; SNIP1 (BIND/IntAct) [PMID 15231748]; SUMO1 (IntAct/BioGRID) [PMID 16524884, 25416956]; SUMO2 (BioGRID) [PMID 16524884]; TFG (IntAct/BioGRID) [PMID 32296183]; TRAF2 (IntAct/BioGRID) [PMID 32296183]; TRAF4 (IntAct/BioGRID) [PMID 32296183]; TRIP13 (IntAct/BioGRID) [PMID 32296183]; UBQLN1 (IntAct/BioGRID) [PMID 32296183]; ZBTB26 (IntAct/BioGRID) [PMID 32296183]; ZNF521 (BioGRID) [PMID 32296183]; ZNRD2 (IntAct/BioGRID) [PMID 32296183].